microRNA set: NONMMUG014755
Species: Mus musculus
Database: miEAA, NPInter mature

microRNAs (21):
mmu-miR-6901-5p mmu-miR-377-3p mmu-miR-330-5p mmu-miR-326-3p mmu-miR-3473a mmu-miR-28a-5p mmu-miR-216a-5p mmu-miR-216b-5p mmu-miR-6361 mmu-miR-708-5p mmu-miR-384-3p mmu-miR-6410 mmu-miR-24-3p mmu-miR-186-5p mmu-miR-6369 mmu-miR-6413 mmu-miR-185-5p mmu-miR-137-3p mmu-miR-5124b mmu-miR-378a-3p mmu-miR-882
